Organism: Homo sapiens
Source: Probes & Drugs

Targets (7):
- AMPC: biochemical pActivity 4.05
- GALR3 (galanin receptor 3): cellular pActivity 5.71
- HTT (huntingtin): biochemical pActivity 6.1
- LMNA (lamin A/C): biochemical pActivity 5.5
- MAPK1 (mitogen-activated protein kinase 1): biochemical pActivity 4.7
- RORC (RAR related orphan receptor C): biochemical pActivity 5.0
- TSHR (thyroid stimulating hormone receptor): biochemical pActivity 4.9

Compound: PD228742
